# TGM2 (transglutaminase 2)

Organism: Homo sapiens
Source: KEA3, PhosphoSitePlus 2021 library
Content: substrates from PhosphoSitePlus

Substrates (1):
- H3C1 (H3 clustered histone 1)
